# positive regulation of DNA replication

Organism: Rattus norvegicus
Source: Gene Ontology annotations
Aspect: biological process
Evidence codes: IBA biological aspect of ancestor; IDA direct assay; IEA electronic annotation; IMP mutant phenotype; ISO sequence orthology; ISS sequence or structural similarity

Any process that activates or increases the frequency, rate or extent of DNA replication.

Genes annotated directly (23):
- Atf1 (activating transcription factor 1): involved in, IMP PMID:11925444
- Cacybp (calcyclin binding protein): involved in, IDA PMID:16440310
- Cdc42 (cell division cycle 42): involved in, IMP PMID:9487126
- Cdk1 (cyclin-dependent kinase 1): involved in, IMP PMID:19821535
- Cst3 (cystatin C): involved in, IDA PMID:1540157
- Ctc1 (CST telomere replication complex component 1): involved in, IBA; ISO
- Ereg (epiregulin): involved in, IDA PMID:9990076; ISS; IEA; ISO
- Hras (HRas proto-oncogene, GTPase): involved in, IMP PMID:9487126
- Il6 (interleukin 6): involved in, IMP PMID:15828022
- Jun (Jun proto-oncogene, AP-1 transcription factor subunit): involved in, IMP PMID:9487126
- Kat7 (lysine acetyltransferase 7): involved in, ISS; ISO
- Kctd13 (potassium channel tetramerization domain containing 13): involved in, IDA PMID:15726626
- Map2k4 (mitogen activated protein kinase kinase 4): involved in, IMP PMID:9487126
- Mapk8 (mitogen-activated protein kinase 8): involved in, IMP PMID:9487126
- Mas1 (MAS1 proto-oncogene, G protein-coupled receptor): involved in, IDA PMID:1332507
- Met (MET proto-oncogene, receptor tyrosine kinase): involved in, IMP PMID:17427161
- Npm1 (nucleophosmin 1): involved in, IDA PMID:11481036
- Npm2 (nucleophosmin/nucleoplasmin 2): involved in, IDA PMID:11481036
- Pdgfb (platelet derived growth factor subunit B): involved in, IMP PMID:12084843
- Rac1 (Rac family small GTPase 1): involved in, IMP PMID:9487126
- Stn1 (STN1 subunit of CST complex): involved in, ISS; ISO
- Tnfaip1 (TNF alpha induced protein 1): involved in, IDA PMID:15726626
- Ucn (urocortin): involved in, IDA PMID:11087261

Genes annotated directly: involved in, IEA; ISO (7):
Baz1a, Brpf3, Cdt1, Dhx9, Gli1, Pcna, Smarca5

Genes annotated directly: involved in, ISO (5):
Atad5, Egfr, Faf1, Gli2, Ins2

Further genes annotated to more specific terms (13):
Wiz, Fgfr1, Ager, Ino80, Cdk2, Cdc7, Mtnap1, E2f8, Dbf4, Atrx, Ssbp1, Endog, E2f7

Identifier: GO:0045740
Synonyms: up regulation of DNA replication; up-regulation of DNA replication; upregulation of DNA replication
Parent terms: is a regulation of DNA replication; is a positive regulation of DNA metabolic process
Regulates: positively regulates DNA replication
Child terms with annotated genes: positive regulation of DNA-templated DNA replication (13)
